# UV induced apoptosis increased

Organism: Caenorhabditis elegans
Source: WormBase phenotype annotations

Animals exhibit an increase in the extent of activation of programmed cell death by exposure to the nucleic acid damaging agent, UV irradiation, compared to control.

Genes whose perturbation gives this phenotype (3):
- csb-1 (DNA repair and recombination protein RAD54-like): (RNAi) WBPaper00005346
- rad-51 (DNA repair protein RAD51 homolog): (RNAi) WBPaper00037879
- xpf-1 (DNA repair endonuclease XPF): (RNAi) WBPaper00024359

Identifier: WBPhenotype:0000101
Parent terms: is a cell UV response variant; is a apoptosis increased
